Gene list: Dementia
Species: Homo sapiens
Database: Harmonizome dataset DisGeNET Gene-Disease Associations
Description: An acquired organic mental disorder with loss of intellectual abilities of sufficient severity to interfere with social or occupational functioning. The dysfunction is multifaceted and involves memory, behavior, personality, judgment, attention, spatial relations, language, abstract thought, and other executive functions. The intellectual decline is usually progressive, and initially spares the level of consciousness. (Experimental Factor Ontology, EFO_0003862)
Link: https://www.disgenet.org/browser/0/1/0/C0497327
Set type: disease
Association: gene-disease associations curated from genetic association studies
Measurement: genetic association by data aggregation from genome-wide association and other genetic association studies

Genes (749):
A2M AARS2 ABCA1 ABCA7 ABCB1 ABCB6 ABCD1 ABCG1 ABCG4 ACE ACE2 ACHE ACKR3 ACOT7 ACTB ACTBL2 ACTG1 ACTG2 ACY1 ADA ADA2 ADAM10 ADAMTS13 ADAMTS2 ADH1C
ADI1 ADIPOQ ADSL AGER AGPS AGT AGTR1 AGTR2 AHR AICDA AKAP6 AKR1B1 AKR1C4 AKT1 ALB ALDH18A1 ALDH2 ALK AMN ANGPT1 ANKK1 ANXA1 APOA1 APOB APOC1
APOC3 APOE APP APTX ARHGEF2 ARMH1 ARSA ASAH1 ASAH2 ASTN2 ASXL1 ATF7IP ATG5 ATM ATN1 ATP13A2 ATP2B3 ATP6V0A2 ATP6V1A ATP6V1E1 ATP7A ATP7B ATPAF2 ATR ATXN1
ATXN10 ATXN2 ATXN3 BACE1 BACE2 BACH1 BAX BCHE BCL2 BCL2A1 BDNF BHLHE40 BIN1 BPIFA2 BRCA1 BRCA2 BRD2 BRI3 C19orf12 C9orf72 CA11 CABIN1 CACUL1 CASP1 CASP2
CASP6 CAV1 CBLIF CBS CCL11 CCL2 CCL21 CCL3 CCL4 CCL4L1 CCL4L2 CCR5 CCS CD14 CD274 CD2AP CD38 CD4 CDKN1A CDR2 CEACAM3 CEACAM5 CEACAM7 CEBPB CERS1
CETP CFDP1 CGA CHAT CHCHD10 CHCHD2 CHD2 CHI3L1 CHIT1 CHM CHMP2B CHPT1 CHRFAM7A CHRM1 CHRNA4 CHRNA7 CHRNB2 CIAO3 CISD2 CIT CLDN5 CLN3 CLN6 CLSTN2 CLU
CNMD CNR1 COL25A1 COL4A1 COL4A2 COLQ COMT CP CPE CREB1 CRP CRTAP CRYGD CSF1R CSF2 CSF3 CSMD1 CSMD2 CSPG4 CST3 CSTB CTSB CTSD CTSF CUBN
CUX1 CX3CL1 CXCL10 CXCL12 CXCL8 CXCR4 CYFIP2 CYP19A1 CYP27A1 CYP2D6 CYTIP DAG1 DBN1 DCTN1 DEK DGUOK DHDDS DHX40 DLD DLG4 DNAJC10 DNAJC13 DNAJC5 DNM1L DNMT1
DPP4 DPP6 DRD2 DRD3 DSC3 DSPP DST DYM DYRK1A E2F1 EBNA1BP2 EBP ECE1 EDAR EDN1 EEF1A2 EGFR EHMT1 EIF4G1 EIF4G2 ELF3 EPHX2 EPM2A EPO ERCC8
ERVW-1 ESCO1 ESR1 ESR2 F11 F2RL1 F2RL3 FADD FANCB FANCD2 FASTK FASTKD2 FBXO7 FBXW8 FDXR FGF23 FHL5 FLNB FLT1 FMN2 FMR1 FN1 FNDC5 FOLH1 FOXO3
FPGT-TNNI3K FTL FTO FUS FZD4 G6PD GAP43 GAPDH GBA1 GBA2 GBE1 GCA GCG GCLC GDF1 GDF15 GDNF GEMIN4 GFAP GH1 GHR GIGYF2 GLP1R GLRA2 GLS
GLS2 GLUD2 GM2A GNE GPR151 GPR39 GPRC6A GPX1 GPX4 GRAP2 GRIN2B GRK5 GRN GSK3B GSTK1 GYPC H6PD HAMP HARS1 HDAC2 HEXA HFE HGF HGS HHEX
HHIP HLA-C HLA-DQB1 HMGB1 HMOX1 HP HPGDS HSD11B1 HSF1 HSPB8 HSPG2 HTR1A HTR2A HTR6 HTRA1 HTT IAPP ICAM1 IDE IDH1 IDH2 IFNG IGF1 IGF1R IGF2
IGFALS IGFBP2 IGFBP3 IKBKB IL10 IL12A IL12B IL13 IL15 IL17A IL18 IL1A IL1B IL1RN IL22 IL4 IL6 IL6R IL7 IL9 INPP5D INPP5K INSR INSRR INTS11
IRF2BPL IRF6 IRS1 ITGB2 ITIH4 ITM2B JAG1 JPH3 KCNIP3 KCTD7 KIDINS220 KL KLHDC2 KLK10 KLK7 KNG1 LAD1 LAMC2 LANCL1 LEP LGI1 LGR6 LIMK1 LIPG LMNA
LPA LPAR3 LPL LRP10 LRP2 LRP5 LRP8 LRPAP1 LRRC37A LRRK2 LY6E MAOA MAP2 MAPK1 MAPK3 MAPT MARCHF1 MATR3 MBD5 MBTPS2 MCF2L MCIDAS MCOLN1 MDM2 MDM4
MECP2 MEF2C MFGE8 MMACHC MME MMP2 MMP3 MMP9 MOK MPO MPZL2 MRGPRX1 MRGPRX3 MRGPRX4 MSMB MT-ATP6 MT-CO1 MT-CO2 MT-CO3 MT-CYB MT-ND1 MT-ND5 MT-ND6 MTHFR MTOR
MTR MYLK NAA50 NAGLU NANOS3 NAT2 NBEAL2 NCSTN NDP NDUFAB1 NDUFS3 NECTIN2 NEFL NES NF1 NFATC3 NFIA NFIB NFIC NFIX NGF NHLRC1 NHS NINJ2 NLRP3
NOS1 NOS2 NOS3 NOTCH3 NOTCH4 NOX4 NPC1 NPC2 NPS NPTX2 NR1H2 NR1I2 NR3C1 NR4A2 NRGN NTRK2 NTS NUP214 NXF1 OLFM1 OPA1 OPN1SW OSBPL1A OXER1 OXT
P2RY11 P4HB PADI4 PAEP PAFAH1B1 PANK2 PARK7 PAWR PCSK9 PDC PDE9A PDGFB PDXP PDYN PEBP1 PENK PER1 PFN1 PGF PHLPP1 PICALM PIK3CA PIK3CB PIK3CD PIK3CG
PIN1 PINK1 PITX2 PITX3 PKNOX1 PLA1A PLA2G6 PLA2G7 PLAAT4 PLAU PLAUR PLD1 PLEKHG5 PLP1 PNN PNPLA6 POLE POLE3 POLG PON1 PON2 POTEM PPARA PPARG PPARGC1A
PPP1R2C PPP2R2B PPP3CA PRDM8 PRDX1 PRDX5 PREP PRICKLE1 PRKAR1B PRKCB PRKN PRNP PSAP PSEN1 PSEN2 PSG2 PSMD2 PSMD7 PSPH PSPN PTCRA PTGS2 PTH PTHLH PTK2
PTK2B PTPN22 PYCARD PZP QPCT RAB3A RABEPK RAP1GDS1 RAPGEF5 RBM8A RBP4 RCN1 REG1A REG3A RELN REM1 REN RETN RIDA RIGI RIN3 RNF216 ROBO3 ROGDI RPL29
RPSA RRM2B RUMY1 RUMY2 RUNX1T1 S100B SAR1B SARDH SCARB2 SCD SDHA SDHAF1 SDHB SDHD SDS SEC14L2 SEL1L SELE SELP SERPINA1 SERPINA3 SERPINA5 SERPINE1 SERPING1 SERPINI1
SET SEZ6L2 SF3B1 SFPQ SFTPC SGCA SH2B1 SHANK3 SHBG SIGMAR1 SIRT1 SIRT2 SIT1 SLC13A5 SLC17A5 SLC17A6 SLC17A7 SLC18A3 SLC1A2 SLC1A3 SLC26A4 SLC2A3 SLC30A6 SLC33A1 SLC52A1
SLC5A2 SLC6A3 SLC6A4 SLC9A8 SLCO6A1 SMARCA1 SMCP SMOX SMPD1 SMUG1 SNAP25 SNCA SNCAIP SNCB SNCG SNTA1 SOD1 SOD2 SORD SORL1 SPAST SPG11 SPG21 SPON1 SPP1
SPTLC1 SQSTM1 SREBF1 SRPX SRSF5 SST ST13 ST3GAL4 STAR STAT1 STC1 STH STK16 STXBP3 SUCLA2 SULT1A1 SYNJ1 SYP TAC1 TAOK2 TARDBP TBCA TBK1 TBP TCEA1
TET2 TFAM TFEB TFPI TGDS TGFB1 TGFB2 THBS1 THOP1 TIGAR TIMM8A TIMP1 TIMP2 TIMP4 TLR2 TLR4 TMEM106B TMEM54 TNF TNNI3 TNNI3K TOM1L2 TOMM40 TP53 TP63
TPI1 TPO TPP1 TPSG1 TREM2 TREX1 TRIM2 TRPM2 TRPM7 TSC2 TSHZ1 TSPO TTR TUBB4A TWNK TXNIP TYMP TYMS TYROBP TYRP1 UBB UBE2H UBE2Z UBQLN2 UBR4
UBR5 UCHL1 UGCG UROD USE1 USO1 VCAM1 VCP VLDLR VPS13C VPS35 VWF WASF1 WASF2 WDHD1 WDR45 WFS1 WIF1 WNK1 WWC1 WWOX XPR1 YWHAE ZGLP1
